# ventral ganglion (ant)

Organism: Caenorhabditis elegans
Source: Alliance of Genome Resources curated wild-type expression

ventral ganglion, anterior part.

Genes expressed here (1):
- let-70 (Ubiquitin-conjugating enzyme E2 2): (Nematoda Life Stage, in situ reporter) PMID:8670823; (Nematoda Life Stage, immunohistochemistry) PMID:8670823

Further genes annotated to more specific terms (190):
acc-1, acc-2, ace-2, ace-3, ace-4, acr-15, acr-16, acr-2, acr-5, add-1, alr-1, ast-1, bas-1, C15C8.4, C34F6.10, C35E7.11, calu-1, casy-1, cat-1, ceh-100, ceh-17, ceh-18, ceh-21, ceh-24, ceh-27,
ceh-30, ceh-32, ceh-38, ceh-39, ceh-41, ceh-44, ceh-48, ceh-58, ceh-6, ceh-74, ceh-82, ceh-88, ceh-89, ceh-9, cho-1, ckr-1, cng-1, coel-1, cog-1, ctbp-1, del-4, del-9, dkf-1, dop-2, dop-3,
dop-4, dop-6, efn-2, egl-13, egl-36, egl-4, exc-7, flp-1, flp-12, flp-13, flp-2, flp-22, flp-32, flp-7, gab-1, gbb-1, gcy-2, gcy-28, gfi-1, glc-3, glr-1, glr-2, glr-4, glr-5, gnrr-6,
goa-1, gpa-11, gpa-13, gpa-2, gpla-1, grk-2, hecw-1, hlh-16, hst-3.1, ins-1, inx-12, inx-9, irx-1, kal-1, knl-1, lad-2, lgc-37, lgc-38, lgc-51, lgc-52, lgc-54, lgc-55, lgc-56, lgc-57, lgc-58,
lim-4, lim-6, lin-41, mab-3, mab-5, magi-1, mbr-1, mgl-1, mgl-3, mig-32, mod-1, mod-5, mps-4, mpz-1, msi-1, ndc-80, nep-1, ngn-1, nhr-67, nlp-49, nmr-1, nmur-1, npr-1, npr-11, npr-5,
nsy-7, ntr-2, ocr-2, octr-1, odr-2, pdf-1, pha-4, pnc-1, pxf-1, rig-1, rig-5, rig-6, sax-3, scd-2, sem-2, ser-1, ser-2, ser-3, ser-6, slt-1, smp-1, snf-11, sng-1, sox-2, sox-3,
spat-3, sra-11, srab-20, srab-4, srd-32, srh-15, srm-5, srn-1, sro-1, srr-3, srv-32, srx-3, sup-9, syg-1, tmc-1, tph-1, trp-1, trp-2, ttx-3, unc-103, unc-17, unc-25, unc-30, unc-39, unc-42,
unc-46, unc-47, unc-5, unc-7, unc-8, unc-86, unc-9, unc-93, vab-3, vab-8, vem-1, vglu-2, wrk-1, zag-1, zfh-2

Identifier: WBbt:0005266
Parent terms: is a ventral ganglion
Child terms with annotated genes: AVL (39); RIH (42); AIAR (50); AIAL (50); SMDDR (88); SMDDL (90); SMBVR (38); SMBVL (38); SMBDR (39); SMBDL (39); SIBVR (45); SIBVL (45); SIAVR (59); SIAVL (59); SIADR (56); SIADL (57); SAADR (42); SAADL (42); RMHR (30); RMHL (30); RMFR (29); RMFL (29); RMDDR (58); RMDDL (58); RIR (24)
